Disease: diffuse pediatric-type high-grade glioma, H3-wildtype and IDH-wildtype
Species: Rattus norvegicus
Database: Rat Genome Database disease ontology annotations
Description: A high grade glioma that is characterized by the absence of histone H3, IDH1, and IDH2 mutations.
Identifier: DOID:0081277
Synonyms: diffuse paediatric-type high-grade glioma, H3-wildtype and IDH-wildtype
Parent terms: is a high grade glioma
Evidence codes: ISO sequence orthology

Genes annotated directly (28):
- Bcorl1 (BCL6 co-repressor-like 1): ISO from ClinVar PMID:24705251
- Idh1 (isocitrate dehydrogenase (NADP(+)) 1): ISO from ClinVar PMID:25741868
- Smarca4 (SWI/SNF related BAF chromatin remodeling complex subunit ATPase 4): ISO from ClinVar PMID:27993330
- Fanca (FA complementation group A): ISO from ClinVar PMID:25741868
- Palb2 (partner and localizer of BRCA2): ISO from ClinVar PMID:25741868
- Tert (telomerase reverse transcriptase): ISO from ClinVar PMID:23348503
- Arid1a (AT-rich interaction domain 1A): ISO from ClinVar PMID:23202128
- Atrx (ATRX, chromatin remodeler): ISO from ClinVar PMID:14592816
- Setd2 (SET domain containing 2, histone lysine methyltransferase): ISO from ClinVar PMID:27993330
- Ptpn11 (protein tyrosine phosphatase, non-receptor type 11): ISO from ClinVar PMID:12161469
- Pik3r1 (phosphoinositide-3-kinase regulatory subunit 1): ISO from ClinVar PMID:19915146
- Alk (ALK receptor tyrosine kinase): ISO from ClinVar PMID:25741868
- Pik3ca (phosphatidylinositol-4,5-bisphosphate 3-kinase, catalytic subunit alpha): ISO from ClinVar PMID:15016963
- Pdgfra (platelet derived growth factor receptor alpha): ISO from ClinVar PMID:15928335
- Notch1 (notch receptor 1): ISO from ClinVar PMID:27993330
- Akt1 (AKT serine/threonine kinase 1): ISO from ClinVar PMID:17611497
- Kdm5b (lysine demethylase 5B): ISO from ClinVar PMID:25741868
- Pms2 (PMS1 homolog 2, mismatch repair system component): ISO from ClinVar PMID:23435383
- Dicer1 (dicer 1 ribonuclease III): ISO from ClinVar PMID:21266384
- Nf1 (neurofibromin 1): ISO from ClinVar PMID:25741868
- Fgfr3 (fibroblast growth factor receptor 3): ISO from ClinVar PMID:25741868
- Nras (NRAS proto-oncogene, GTPase): ISO from ClinVar PMID:17332249
- Pten (phosphatase and tensin homolog): ISO from ClinVar PMID:17213812
- Tp53 (tumor protein p53): ISO from ClinVar PMID:11793474
- Pole (DNA polymerase epsilon, catalytic subunit): ISO from ClinVar PMID:25642631
- Egfr (epidermal growth factor receptor): ISO from ClinVar PMID:15788655
- Fbxw7 (F-box and WD repeat domain containing 7): ISO from ClinVar PMID:24436047
- Max (MYC associated transcriptional regulator X): ISO from ClinVar PMID:11031250
